Transcription factor: MLX (MAX dimerization protein MLX)
Species: Homo sapiens
Database: ChEA3 tissue library, breast
Content: genes co-expressed with the factor in samples of this tissue

Co-expressed genes (300):
COA3, RPL27, MRPL17, NDUFAF2, NDUFA8, PTTG1, PSME3, MOCS2, VPS25, CCDC43, TOMM6, RPL36AL, MRPL16, MRPS7, IFTAP, NUDT5, CDKN3, BNIP1, TUBG1, NELFE, MRPL52, TIMM9, PLP2, SNX24, DSN1,
POC1A, GRPEL1, MEA1, CKS1B, CENPS, MRPL11, COASY, NOP16, STK16, PPIL1, BANF1, PFDN1, PWP1, MRPL43, PARL, MRPL14, MRPL12, NOP10, TTC1, NMT1, CHCHD4, GPN3, COX7C, KGD4, TMEM92,
SNRPC, CKLF, C11orf98, EXOSC9, PFDN2, NOL7, ADSL, METTL23, LYAR, MRPL40, JAGN1, ARPC3, COPS6, ANAPC11, SPA17, SRP68, TMEM126A, MRPS9, POLR1H, CSNK2B, CHCHD1, TRAPPC4, RFC2, UBE2T, BIRC5,
DBNDD2, RPL6, RPL26L1, RTRAF, GEMIN7, RAB13, PPP1R11, UQCC6, MRPS10, TSEN15, POLR2C, LSM12, NDUFA2, NDUFA12, DUSP12, EXOSC1, EIF3I, EIF3F, MRPL47, CWC15, JPT1, RPL22L1, EIF6, EFTUD2, ATP5MC1,
POLR2H, CKAP2L, SLC37A4, LRR1, EIF2S2, RPP30, NDUFS4, TUBA1C, RPL35A, ARPC5L, SS18L2, ELP6, ROMO1, COPRS, COMMD9, UBE2L3, PSMB7, SLIRP, NDUFB3, SNW1, REXO2, TIMM17A, VPS29, CDC26, G6PC3,
TMEM216, LSM2, ATOX1, ERAL1, ULK4P2, THYN1, AP2S1, ECI2, MRPL58, MRPL46, MALSU1, ZCRB1, SMAGP, UBE2C, PTPMT1, CCNB2, RNASEH2A, PUS3, WDR53, ATP5PO, RPL14, EIF3M, TIMM8B, TIMM10, PDZD11,
PSMC3IP, DUT, HPCAL1, WNT10B, EMC6, KNSTRN, DCPS, LSM3, ENTR1, MRPS18B, HTRA2, MRPL24, BOLA3, TOMM7, CCDC59, TIMM8A, XAGE1A, EEF1E1, ACAT1, UQCR10, EME1, HYLS1, PPCDC, TMEM256, MRPL35,
TOMM34, ACTR5, PHF19, RPIA, PHB1, SNRPG, ABCF1, RFC4, XAGE1B, TCF19, FIBP, CCDC167, TMEM258, HMBS, GADD45GIP1, POLR2J, EBNA1BP2, RPF1, ING2, COX5A, HPF1, TBCA, RNF26, SFXN4, COX6A1,
NUDCD2, UQCRQ, RRP9, MRPL53, APEX2, NUP85, FKBPL, NME1, MRPS18A, CTNNBL1, C1orf53, RPA3, DTYMK, HSF2BP, PELO, PSMA2, NMU, SURF2, MRPS22, NUP37, HPRT1, SDHB, PSMB6, TMEM171, HAX1,
EIF3J, TP53I3, NBDY, RRP36, AC000095.9, EIF2B1, ZC3HC1, TIMM23, NUDT2, UBE2N, CISD1, DNAJC19, SDHAF2, PFDN6, LSM6, PSMA7, AIMP1, MCTS1, SNAPIN, RPUSD4, YAE1, MRGBP, UBE2E2, TRMT6, ADPRM,
APTX, MRPL51, RPS26, DTD1, URM1, PGBD1, CNIH4, SARNP, POP5, FEN1, CDCA4, HCCS, HIGD2A, CFDP1, GAR1, PDCD5, COA4, SNRPD1, MTCH2, ECE2, ISCA2, NIP7, PDRG1, AURKB, MED7,
NTMT1, ATP5MK, RNASEH2C, UQCC2, PNO1, MRPL36, CFL1, PDHA1, SDHC, SMIM20, CDCA5, NDUFA7, FOXA2, INTS12, RNF181, POLR2L, NDUFS5, SNRPF, PPIH, DNTTIP1, NDUFAF8, MRPS31, RANBP1, ERCC8, TTC4
